Gene list: ERK activation
Species: Homo sapiens
Database: Harmonizome dataset Reactome Pathways 2014
Set type: pathway

Genes (12):
- CDK1 (cyclin dependent kinase 1)
- IL6 (interleukin 6)
- IL6R (interleukin 6 receptor)
- IL6ST (interleukin 6 cytokine family signal transducer)
- JAK1 (Janus kinase 1)
- JAK2 (Janus kinase 2)
- MAP2K1 (mitogen-activated protein kinase kinase 1)
- MAP2K2 (mitogen-activated protein kinase kinase 2)
- MAPK1 (mitogen-activated protein kinase 1)
- MAPK3 (mitogen-activated protein kinase 3)
- PTPN11 (protein tyrosine phosphatase non-receptor type 11)
- TYK2 (tyrosine kinase 2)
